Organism: Homo sapiens
Source: Harmonizome dataset DISEASES Text-mining Gene-Disease Association Evidence Scores
Set type: disease
Association: gene-disease associations from automated text-mining of biomedical literature
Measurement: association by text-mining

Genes (1406):
EGFR, ALK, NRAS, KRAS, EML4, HRAS, TP53, ERCC1, NKX2-1, AKT1, SMUG1, RRM1, ATP2C1, ERBB2, PCSK9, ROS1, NAPSA, CDH1, BIRC5, MET, ENO2, CDKN2A, TYMS, CASP3, RASSF1,
VEGFA, KRT19, KIF5B, PTEN, CCND1, B4GALT5, IGF1R, MTOR, BAX, PIK3CA, MMP9, XRCC1, PTGS2, VEGFC, ERBB3, SYP, KRT7, APP, STK11, MMP2, ERCC2, FHIT, STAT3, GRP, CHGA,
XAGE1B, RET, TOP1, SRC, COL18A1, PDPN, ANXA5, CASP8, ABCC3, MUC1, PCNA, MAGEA3, KRT5, PARP1, GSTP1, TNFSF10, PROM1, MIR21, HIF1A, ABCG2, FLT1, FGFR1, CASP9, ERBB4, TERT,
CD44, NCAM1, SLC2A1, CDKN1A, HSP90AA1, H2AX, BCL2, AREG, ZEB1, KDR, CCNB1, MVP, RARB, SLC5A7, HDAC9, BRCA1, AXL, JUN, BCL2L1, HDGF, BCL2L11, CDH2, XRCC3, XIAP, S100A2,
DDR2, CLPTM1L, CD34, ABCB1, KRT20, MC1R, DUS2, TNFRSF10B, HNRNPA2B1, CDH13, SOX2, SPP1, MDM2, CDK4, FGF2, CD6, TYMP, MAP2K1, EIF2AK3, NQO1, DAPK1, SKP2, DAP, RALBP1, RAD51,
PLAU, ZHX2, PARD6A, CA9, IGFBP3, CYP1A1, MMP7, RPS6KB1, DHFR, ALDH1A1, CADM1, ESR2, OGG1, TGFB1, JPT1, ATM, GART, MAPK3, DCK, CXCL8, DNMT3B, CTNND1, DPYD, IGF1, HBA1,
SRSF1, SCGB1A1, RAC3, NOTCH1, CDX2, ERCC5, FN1, TAP1, RAC1, HBA2, DCXR, ESR1, PPARG, ANXA1, PTGER4, KEAP1, NFE2L2, MTA1, ITGA11, WNT7A, ANKRD11, CDAN1, CT83, TYRO3, EPHA2,
NR2C2AP, RB1, ALB, VEGFD, CDK2, TIMP1, CHRNA4, TWIST1, RRM2, CD74, FASLG, NDUFC2, RUNX3, MYCL, EPHB6, CD4, RECK, SEMA3B, TIMP2, TMEM88, AKR1B10, RALA, GSTA2, SLC7A5, SLC35F2,
GSTM1, CAV1, GSTA3, MIR145, SFN, GSTA4, CALB2, RASSF5, SLC34A2, MAGEA1, GSTA1, PRKDC, ASCL1, PRR13, CSF3, DIABLO, CHRNA3, PPP1R13B, BIRC7, MCM7, CHEK1, WIF1, MIR17, FLT4, BMI1,
PRDX1, ASB8, CD82, CTNNB1, ABCC10, PPP1R13L, CDK1, ENO1, SFTPC, NPRL2, CDKN1B, MLH1, ADAM28, RHAG, IL2, MGMT, AKT2, SFRP1, IL6, EIF4E, KRT8, UMPS, EPHB4, DHDH, FGFR2,
KLF6, BECN1, NANOG, EPCAM, ID1, EIF3A, ARMC8, MIR210, CCDC6, ACTB, ARHGDIA, KRT18, FOLR1, IFNA17, CDC25C, TTC12, MAGEA4, BIRC2, EZH2, XPC, CCR7, BRMS1, BRMS1L, DNMT1, TNS1,
FZD9, CTLA4, CSF2, IFNA21, FGF9, PCSK7, SSR1, GALNT14, GAPDH, CRMP1, NUF2, RASSF8, EFNA1, XRCC5, EIF4EBP1, DUSP6, HNRNPC, DLEC1, ERCC4, TXNL1, FOXM1, RBM5, FOXP3, PTHLH, CCNY,
ACTG1, MIRLET7C, FOS, PDYN, DYNLRB1, NTS, PEBP1, GLE1, TGFBR2, TP63, APAF1, NEMF, CASP7, DLC1, LCK, EREG, PLK1, HNRNPDL, HYKK, FSCN1, SAT1, PGF, ALPG, ALPP, S100A4,
ALPL, BCAR1, CRYZ, XPA, DNAI7, H3-7, SFTPB, MCM2, CHFR, NMBR, CIP2A, PIGF, AURKB, AHR, DKK3, H3-3B, H3-3A, PXN, APEX1, SIX3, CXCL12, KLK13, DNTT, IGHV3-30, DPYSL3,
CXCL5, MMP10, PDGFRA, ALDH3A1, HMGB3, MUC4, TNF, PDGFRB, PEBP4, NHSL3, SHISA3, AREL1, ELMO3, DVL1, INTS14, TBX1, SLC29A1, ASPH, RAD9A, GATA5, UIMC1, MKI67, WT1, OXA1L, CTSB,
SMAD3, OCIAD2, MTAP, DSC2, HYAL3, FOSL1, S100P, HPSE, NEURL1B, SLC71A2, PIEZO2, SBNO1, ATXN7L2, TIFA, KHDC4, CYP2A13, HDAC1, STMN1, MYCLP1, TNFRSF10A, ARHGAP1, MAGEB2, CEACAM6, TOP2A, TK1,
DSC3, KCNAB2, CDC25B, BIRC3, RAB5A, CHRNA5, HLA-A, RALB, CCNB2, HSPA4, SST, ITGB1, FSCN3, NMB, SCGB3A1, TBC1D10A, ITPRIPL2, FRMD8, E2F1, SCUBE3, CDA, AURKA, GSN, TUSC2, XRCC6,
ZMYND10, ILK, CDC25A, LOX, B3GAT1, EGR1, MYC, LGALS1, ECT2, CCND3, PLCH1, CXCR2, CDCP1, EZR, METTL6, GATA6, PRKCI, EIF4A2, MAGEC1, FSCN2, SMARCA4, MSH2, CDK20, DDR1, YBX1,
NEDD9, ITGA3, SPRY1, KLK10, SLC31A1, ZEB2, TPX2, LYPD3, KDM2A, SEMA4B, MIR186, MIR31, RELA, RCVRN, C16orf89, SAXO1, RAPGEF5, PALM2AKAP2, SEZ6L, WNT1, CTDSPL, TMEM11, CEACAM1, MRM2, MMP11,
MCM6, LIMK1, ANXA3, EPOR, HOXA5, ICAM1, SLC10A1, CRKL, MSLN, RPS6, TAGLN, ALDH1A3, MPZL2, MIR93, GIMAP4, PKP1, ZBTB7A, CCNA2, CD68, AIFM1, USF3, HGF, PPM1D, CBL, NKD1,
NNAT, NFKBIA, CREB1, OPCML, MAP1LC3A, CDK6, TLR9, BHLHE40, ADGRB3, SOCS3, TPBG, DEPDC1B, CSTA, CCL21, MCRIP2, EIF5A2, HSPA2, MMP12, C21orf58, KGD4, FGF19, BRAF, GLI1, CRK, PTGES,
CD24, SULF2, STMN3, TMED4, CA5BP1, ATG5, SMAD2, CD86, DLL4, INSR, XRCC2, PBX2, MIR212, FAM156A, DKK1, CMTM7, NSUN3, MAPK8, CEACAM5, PEA15, MTHFR, GPRC5A, CSMD3, CCNE1, WDCP,
MSANTD3, ZDHHC11, HOXA11, TGFBR3, REEP5, IL10, FBXW5, FGF1, JUP, NUDT5, TBXAS1, KCNH5, HYAL2, CRP, NDRG1, GINS2, MAGEA10, RIOK1, TRIM69, SPC25, AKT3, RBMXL1, TFG, H2BC6, H2BC8,
H2BC10, NOTCH4, C4BPA, F2, CYP1B1, EIF4A1, JAK2, HOXA9, NTM, MACC1, STK26, TXNDC12, MAP2K3, EIF5A, MAGEB1, ABCC1, CTAG2, DDT, TSPAN14, CMSS1, HIP1, XXYLT1, ACSL1, GORASP1, LIN28B,
MIR221, RNF149, SPSB3, SERPINB1, FEN1, MIF, MMP1, DDIT3, GGH, MIR98, FADD, SOD2, NEK2, CAPN8, MIR222, CSNK1A1, HPGD, EIF4B, USP8, IGFBP2, NES, ING4, C8orf34, GINS3, ABHD11,
CHRNB4, CFL1, EIF4E2, ARHGAP5, PRKN, ZNF135, KIF15, EDRF1, GRPR, FUT4, PDZD4, PRKCA, GATA2, AGR2, MCRS1, PTN, CLPTM1, EPB41, THBS1, ANXA2, SNAI1, DDIAS, RBMX, TNFRSF1A, CEP72,
SYCE2, FEV, SLC2A13, POLR2A, DDX39A, STX8, TCF21, PLG, SDC1, RARS1, PPIA, MCM4, MMP14, HSPB1, SP1, CNN1, ADK, PARP3, SPC24, GPC5, FASN, CSNK2A2, PPARD, POLR2J, CDC42,
RGS11, WWOX, UBE2F, HOXD9, SMAD4, CASP6, IFNA1, PLA2G4A, LY6K, TBPL1, CAT, SNX1, TENM1, LGALS3, HMGB1, KIR3DL1, TRAT1, BRS3, PRC1, EBAG9, TMEM45B, LAYN, PCCA, PDXK, TUBA1A,
BRIX1, FRZB, SMARCC2, FPGS, KCNMB3, CDH8, SCN10A, ADAMTS8, RASA1, TXN, GMNN, NCOA1, ADAM8, CCNH, PRDM14, CFAP100, ARHGEF18, TRO, AXIN1, IMP3, ACTL8, KLK14, HNF4A, VASH1, DVL3,
TKTL1, PGR, POU5F1, SSTR2, THBD, CIMIP1, ERGIC3, RPP40, ARID2, MED1, CLDN1, HMGA1, KIAA1217, ANKRD49, CTSD, MYL6, RAD17, TFAP2A, TSC2, FTSJ3, THSD7B, MMP15, KIFC1, PSG9, EPHA1,
VEGFB, BSG, CEP43, SMYD3, MLX, RAP1A, AHRR, ADGRF1, FGF12, ZNF124, EAF2, MIR192, ARHGEF5, ID3, STK3, CLDN18, KLK11, PPP4C, HP, SSRP1, CDC27, TACC3, MIR100, MED19, MIR183,
WWTR1, PRMT5, GIMAP8, IREB2, HPR, DNAH8, TERF1, PJA2, LMO3, TPPP, ESRP2, ALDH1B1, ABCC2, IFNA2, CFAP45, PPP1CB, POU5F1B, CD27, PCSK4, ELAVL1, NOTCH3, LCN1, KISS1, F3, ITGA5,
LETM2, AKR1C3, CASP2, MMP8, UACA, EYA2, BAG1, PMPCB, GOSR1, TMOD4, EEF1A2, MACF1, SMARCA2, SNRPB, VDAC1, CLEC10A, CSF1R, TMEFF2, TMPRSS4, ING2, XRCC4, DNAJA3, EHD1, DUSP3, UBE2C,
GLI2, PPP2R2A, EPB41L3, TCF4, NDC80, SPARC, HMOX1, EGLN3, CCND2, MEOX2, CFH, TUBD1, MIR27B, TNIK, HLA-C, ANKS1A, MIR10B, SFRP2, FRAT1, ZNF311, RASEF, SLIT2, GADD45A, TIMP3, PKP3,
SACK1A, ACOT8, PSMA4, ZMIZ2, SSX4, ACKR5, SSX4B, MAP4, ZFX, ROBO1, BAG6, ETS2, PGK1, COA8, HLA-B, GAS6, ANGPT2, MGP, NRP1, PCDHGA12, MIR107, MYO7B, ANG, CALCA, IQSEC1,
KIF11, CYP2E1, PTK2B, FGFR4, MTA3, KCNH8, WNT2, COPS5, HBE1, CYGB, GSTM4, GON4L, HOXB2, RASSF3, TUBB, MAP2K4, CDKN2B, ANLN, TNC, IL22RA1, TGFBRAP1, SCRN3, ELOA3P, WEE1, TRIT1,
LAPTM4B, PIK3CG, EGLN2, SAMD14, LPCAT1, MIR10A, TJP1, ROCK1, API5, ALCAM, PRAME, GPX5, PCBP4, TRAF3, LATS2, RELCH, TGM2, TMEM100, CD5L, BAG4, PRDM11, PRKAA2, TM4SF4, MIR146A, ANGPT1,
ASAP3, SLC3A2, CDC6, OVCA2, ACRBP, TRA2B, CDH5, SRI, BRD9, IL1A, USP7, NUS1, ADGRF5, ATF3, LIG4, WFDC2, NTRK2, ESM1, MPP3, WNT5A, NCOA4, BMP2, LYVE1, CDCA5, CD9,
SEC14L3, CMTM3, KMT5A, AFP, LGALS8, USP22, TNFAIP8, MTMR11, UFL1, SIRT1, DCT, SFTPD, CIITA, GPX1, KRT14, SPNS2, ATG7, KHDRBS2, TSPO, PIAS3, NEUROD1, GJA1, MFSD2A, TRIP13, SLC1A5,
CBX3, IL24, IBSP, USP25, CHRNA6, ZNF746, CXCL14, GIMAP6, CXCR1, GHRH, IL7, LRG1, XPO5, TUBG2, RRAD, PDGFB, TCF20, SLC35D2, ITGB5, CMBL, ING3, ZNF79, HIF1AN, PDCD4, SGK2,
IL1B, MTA2, SYCE1, GPC3, CHCHD7, OPRM1, NRG2, KDM8, CD83, TFPI2, ATG2B, CLEC3A, DES, NDUFS7, TUG1, SMARCC1, PTRH2, TLE1, NOP58, CLEC2B, CCN6, BTBD2, PHLPP2, NUDT1, GSTT4,
SPARCL1, ILKAP, GSTT1, GSTM2, ITGA9, GSK3B, CD80, RHOB, PTGER2, NDUFA13, TM4SF1, ALPK2, JUNB, DCAF1, SULF1, IGF2, NANOS1, CXCR4, FGFR3, IGSF3, CXCR3, MST1, TNFRSF10D, NUAK1, CLDN10,
TLE5, CREM, MED12L, DENND2D, SPDEF, USP14, TRIM29, RPS11, KLRK1, DOK3, MXRA5, CDC20, MBIP, AGFG1, EPHA3, SHH, AKR1C1, PTPN11, TFDP1, RBM10, CSNK2A1, BTG1, TRIM31, TPI1, CYP19A1,
FLOT1, FDX1, F8, NAE1, TAF5L, SLC6A18, MIR22, CYP2A6, CLDN4, UPK3A, TTF1, COTL1, APOLD1, GPAT3, VIL1, IL2RG, PSMD4, MIB1, EPB41L2, GNB1L, G3BP1, GJC1, EPB41L1, CCAR2, PPCS,
VGF, ARHGEF1, PLAUR, MEN1, TIAM1, PTPRC, PAX9, GRAMD4, RNF20, PTBP3, ARPC5, KRT10, PRPF40B, TBL1XR1, USF2, PGM1, MYEF2, CRHR2, FDFT1, ALDOA, GPR162, MAPKAP1, FMNL3, RPS9, KRT17,
ELAVL3, ASCC3, PRDM5, IPO8, SARNP, FMNL2, MUTYH, HK1, NOCT, RAP2B, SSBP2, SOCS6, FOXA1, CLEC1B, FMNL1, LGALS4, YJU2B, RASGRP3, MADD, AMACR, DAAM2, FBXO11, CERS2, SALL4, DIAPH2,
CALU, FAU, GAS7, SIAH2, CD109, TAGLN2, CDO1, IGF2BP3, BIRC6, DAAM1, CYTL1, PLEKHN1, DIAPH1, RPLP0, MS4A1, RAE1, SERPINB5, RAD18, SQLE, IQGAP1, RPS14, RAN, TFDP3, HSP90B1, SNTG1,
ALYREF, MMRN2, PRKAR2A, C5AR1, PLAGL2, MYBPH, ADGRA2, PMAIP1, SVIL, CITED4, ST6GALNAC1, YWHAZ, CDH10, U2AF1, MUC2, TLCD3A, BPGM, MYBBP1A, ITPKA, ABCE1, CNTN1, DYRK3, RHOT2, ADGRL2, OSM,
SMC4, CNRIP1, CALM3, CALM2, TOB1, CALM1, PTPN13, OCIAD1, COX8A, PSMD2, GALNT16, HTATIP2, HORMAD1, EIF5, CCNL2, TSPYL5, PIP, CPNE3, ATP6V1C1, SMARCB1, ACP1, NUP107, PDIA4, DDX19B, FOXO3,
POLR2G, KLF17, UBE2M, ALDH1A2, POLE2, TAF1B, FERMT1, LOXL2, VWA5A, ATAD2, GINS4, B4GALT6, ATP11C, PTK7, IRAG2, UGT2B17, LAX1, EVX1, EFHD1, RPRM, SFTPA1, PPA1, EEF1A1P6, SDK1, NHERF4,
MYL12A, GSPT2, SAR1A, CUL3, ARAF, PDCD5, VCX, BAD, FUS, CHRM5, DPYSL5, ZNF143, PRPF6, SRPK2, SNRPE, KMT2B, PKNOX1, HTR1E, HHAT, MARCKS, OLFM1, CLCN2, ATP5F1D, PIGR, LEMD1,
TMEM53, ZNRF3, VCX2, FGF3, SOS1, MIR190A, SNTB1, LIPH, FGF10, HOPX, FMN1, SOX4, CDK5RAP3, IFI6, CCNB3, CENPA, MYO10, SNX10, HMMR, HIC1, ADARB1, CDCA8, MAP3K2, NCAN, FANCF,
LMTK2, GRIK3, TSPYL4, PRDX6, NXF1, VCX3B, RPL19, ROR1, GREM1, TAL2, NOP2, LIMD1, WDR77, BAG5, HOXA6, ACIN1, LRP6, TENM2, VCX3A, MS4A3, SETD1A, NUSAP1, SF1, CYP3A43, DEPDC1,
RUBCN, S100A7, GLI3, NEK9, SLC14A1, CLDN15, RBBP7, CALCR, MIA3, PRKAG3, MUC5B, MIR187, GADD45G, SLC2A3, ASPM, SOAT2, AZGP1, CYP21A2, EEF1A1, NKX1-1, CALR, BAG2, RBBP6, MUC17, COPB2,
ARHGAP26, PSMA5, DST, CD2, TUBA1C, HDAC3, TM4SF5, ACP4, LYZ, EN1, HDC, ST18, E2F3, INHBB, NT5C, SCRIB, ARF4, P2RY14, PMEPA1, SIK2, DGKA, PHB1, CCDC88A, HMOX2, PYCR1,
PAPPA2, CDR1, PBK, PDCL2, CAPN2, CTSH, SHARPIN, ACP3, GLO1, CAD, TRPV4, HLA-DMA, RARRES1, NEUROD2, ADAT2, AVP, STRAP, ABCG4, CTTN, DNAJC6, NOTCH2, BAMBI, NSD3, SPEG, SGK3,
HOXA1, BACH1, NOTCH2NLA, GOLM1, THRB, GP6

Gene set: non-small cell lung carcinoma
A lung carcinoma that is characterized as any type of epithelial lung cancer other than small cell lung carcinoma. (Human Disease Ontology, DOID_3908)
